Compound: Ro 10-5824 dihydrochloride
Species: Homo sapiens
Database: Probes & Drugs

Targets (6):
- TSHR (thyroid stimulating hormone receptor): biochemical pActivity 4.6
- CYP3A4 (cytochrome P450 family 3 subfamily A member 4): biochemical pActivity 4.6
- ALOX15 (arachidonate 15-lipoxygenase): biochemical pActivity 4.4
- DRD4 (dopamine receptor D4): biochemical pActivity 7.36; cellular pActivity 8.28
- ALDH1A1 (aldehyde dehydrogenase 1 family member A1): biochemical pActivity 4.4
- RORC (RAR related orphan receptor C): biochemical pActivity 5.5
